Disease: nephronophthisis 16
Species: Homo sapiens
Database: Alliance of Genome Resources disease annotations
Description: A nephronophthisis that has material basis in homozygous mutation in the ANKS6 gene on chromosome 9q22.
Identifier: DOID:0111124
Synonyms: ANKS6-RELATED CONDITION; NPHP16
Parent terms: is a nephronophthisis
Evidence codes: IAGP association of genotype and phenotype

Associated genes (1):
- ANKS6 (ankyrin repeat and sterile alpha motif domain containing 6): implicated, IAGP
